Organism: Homo sapiens
Source: Harmonizome dataset HuBMAP ASCT+B Annotations
Set type: cell type
Association: gene-cell type associations from curated genetic association studies
Measurement: association by various assays and literature curation

Genes (9):
CD14, CD19, CLEC4C, FCGR3B, GZMB, IL3RA, JCHAIN, NCAM1, SERPINF1

Gene set: Blood_CT2_Plasmacytoid Dendritic Cell
Link: http://purl.obolibrary.org/obo/CL_0001058
